thromboxane receptor activity
Danio rerio, Gene Ontology annotations

Combining with a thromboxane (TXA) to initiate a change in cell activity.

Identifier: GO:0004960
Synonyms: TXA receptor activity
Parent terms: is a prostanoid receptor activity
Aspect: molecular function
Evidence codes: IEA electronic annotation

Genes annotated directly (2):
- ptger1c (prostaglandin E receptor 1c (subtype EP1)): enables, IEA
- ptgfr (prostaglandin F receptor (FP)): enables, IEA
